GO term: phosphoglucomutase activity
Species: Gallus gallus
Database: Gene Ontology annotations
Description: Catalysis of the reaction: alpha-D-glucose 1-phosphate = alpha-D-glucose 6-phosphate.
Identifier: GO:0004614
Parent terms: is a intramolecular phosphotransferase activity
Aspect: molecular function
Evidence codes: IBA biological aspect of ancestor; IEA electronic annotation

Genes annotated directly (2):
- PGM1 (phosphoglucomutase 1): enables, IEA
- PGM2L1 (phosphoglucomutase 2 like 1): enables, IEA

Shown not to apply (1):
- PGM5 (phosphoglucomutase 5): enables, IBA
